Signature: Breast_Woelfle05_38genes
Species: Homo sapiens
Database: GeneSigDB
Description: Table 1. Genes differentially expressed in antibody-treated versus untreated BT474 cell Ratio of normalized data from antibody-treated versus untreated BT474 cells as described in the Materials and Methods section. Negative values indicate downregulated and positive values upregulated genes.
Tissue: Breast
Study organism: Human
Platform: Custom cDNA Array
Source paper: PMID 15771776, Table11

Genes (35):
HGS, CHGB, GAS6, BMP1, CDC7, MMP17, ERBB2, PMEL, SIVA1, NEK3, BMP6, TGFB1, MMP16, CDH15, MEN1, COL11A1, PPAT, CLK1, NRAS, CNTF, SH3BP2, RGS4, BIN1, SPARC, CHL1,
SPTA1, FGFR4, GEM, RASSF7, CHAF1A, MICB, BTG2, LITAF, TOP1, PKD1
